Organism: Rattus norvegicus
Source: Rat Genome Database disease ontology annotations
Evidence codes: IMP mutant phenotype; ISO sequence orthology

Genes annotated directly (2):
- Ptafr (platelet-activating factor receptor): treatment, IMP PMID:10770284
- Csf3 (colony stimulating factor 3): treatment, ISO PMID:2475183

Disease: Neutrophilia
A transient increase in the number of neutrophils in a body fluid
Identifier: DOID:9008232
Synonyms: neutrophilic leukocytosis
Parent terms: is a Leukocytosis
